GO term: interleukin-7-mediated signaling pathway
Species: Mus musculus
Database: Gene Ontology annotations
Description: The series of molecular signals initiated by interleukin-7 binding to its receptor on the surface of a cell, and ending with the regulation of a downstream cellular process, e.g. transcription.
Identifier: GO:0038111
Synonyms: IL-7-mediated signaling pathway; interleukin-7-mediated signalling pathway
Parent terms: is a cytokine-mediated signaling pathway; part of cellular response to interleukin-7
Aspect: biological process
Evidence codes: IBA biological aspect of ancestor; IEA electronic annotation; ISO sequence orthology

Genes annotated directly (8):
- Il2rg (interleukin 2 receptor, gamma chain): acts upstream of or within, ISO | involved in, IEA; ISO
- Il7 (interleukin 7): acts upstream of or within, ISO | involved in, IBA; IEA; ISO
- Il7r (interleukin 7 receptor): acts upstream of or within, ISO | involved in, IBA; IEA; ISO
- Jak1 (Janus kinase 1): acts upstream of or within, ISO
- Jak3 (Janus kinase 3): acts upstream of or within, ISO | involved in, ISO
- Stat1 (signal transducer and activator of transcription 1): involved in, ISO
- Stat5a (signal transducer and activator of transcription 5A): involved in, IEA; ISO
- Tslp (thymic stromal lymphopoietin): involved in, ISO
